INTS7
Homo sapiens, Harmonizome dataset NURSA Protein-Protein Interactions

integrator complex subunit 7. This gene encodes a subunit of the integrator complex. The integrator complex associates with the C-terminal domain of RNA polymerase II and mediates 3'-end processing of the small nuclear RNAs U1 and U2. Alternatively spliced transcript variants encoding multiple isoforms have been observed for this gene. [provided by RefSeq, Dec 2010] (NCBI Entrez Gene Database, 25896)

Link: http://www.ncbi.nlm.nih.gov/gene/25896
Set type: interacting protein
Association: protein-protein associations by co-occurrence of proteins in complexes recovered using IP-MS
Measurement: protein complex by immuno-precipitation followed by mass spectrometry

Genes (5):
INTS6 INTS5 INTS1 INTS3 PPP2CB
